Organism: Homo sapiens
Source: ChEA3 tissue library, retina
Content: genes co-expressed with the factor in samples of this tissue

Co-expressed genes (300):
FOXF1, TNFRSF11B, ANPEP, COL6A3, PDE5A, HBD, MRGPRF, EMILIN1, TRPA1, CPED1, CD248, GALNT5, PCOLCE, PDGFRA, LPAR1, BDKRB2, COL6A2, ANGPT1, CHRM2, ACTG2, PAMR1, CCN4, RP11-100G15.10, ANO4, GPR20,
TNC, RP11-404P21.9, PTGS1, TEX29, PRRX2, FOXL1, PTGER2, LTBP1, HOXB5, HGF, RIPOR3, SOCS1, TMEM119, DPP4, SHISA3, TWSG1, CCDC68, RP11-807C20.2, COL1A2, FZD7, TRHDE, HOXB3, COL12A1, CLEC11A, ADAMTS2,
CASS4, TBX3, ACVRL1, LY96, ZNF469, CDC42EP5, CTD-2210A23.1, CAVIN3, SRPX2, BDKRB1, IL1R1, HIC1, RECK, RP1-140K8.3, TEK, TRPV2, RP13-461N9.2, ALDH1L2, CAVIN2, S1PR2, HOXA5, RP11-861L17.2, KDELR3, ABCC4, TBXAS1,
CTHRC1, GRK5, COL6A1, WNT5A, ITGA2, SEPTIN11, FGL2, MMP1, ADAM33, COL5A2, SH3RF3, CXCL10, HOXA2, WNT2, TRBV11-3, PCDH18, KRTAP1-5, LACC1, ECM1, IL7R, RAC2, ARID5B, DSEL, COL1A1, TNFRSF19,
TCF21, EDNRA, CASP1, RFX8, GBP3, ZCCHC13, CLMP, HOXB4, HOXA7, PLAT, TAF7L, RAB7B, ADAMTS1, MT1L, DCN, DUXA, RASL11A, CREB3L1, SRPX, KITLG, HRH1, SVEP1, TWIST2, SHROOM2P1, TRIM55,
F3, KISS1, TBX5, AC093162.3, GNB4, SPMAP2L, HOXB2, RP4-682E18.1, CDY4P, MMP19, RPL36P2, AC004911.2, HSPE1P21, RP11-686D22.3, ZCCHC24, CTD-2228K2.1, RP11-98E6.1, COL15A1, GLT8D2, RP11-21G15.1, HAS2, FST, SNRPGP5, LYPD1, AGKP1,
RP11-686D22.7, LPAR3, POSTN, RPL17P40, APOBEC3C, HHEX, RND3, FOXF2, COL4A6, RUNX1, IFI16, ARSJ, AC013474.4, IGFBP4, HOXA3, MASP1, ARHGAP6, FGF7, MYLK, LRRC17, TNFSF4, ENG, SLC7A11, STOM, SLC9A9,
HOXA4, ST3GAL1, WARS1, RAB13, FAM180A, FILIP1L, GREM1, DDI1, VN1R96P, MRPS21P9, IL16, CD99, SIX4, HOXB6, AK5, USP44, OLFML2A, RP11-626I20.1, PITX1, RAB23, LCE2C, SLFN11, ZNF839P1, RP11-322D14.1, RP11-503I22.2,
RP3-405J10.2, DIRC1, AC013461.1, STARD13, TMEM263, TIMM8AP1, GLIPR2, OLFML3, CDK2AP1, WNT16, RP11-501M7.1, DAB2, FKBP14, NLRP10, EIF2AK4, BAG2, FTL, AC003045.1, TMEM158, BLID, MYOCD, PEAR1, PHLDA1, SEC24D, SMPDL3A,
CD109, CEMIP, NALF1, BDNF, UBE2D3P3, PHLDA2, RP11-638I2.10, GDF5, CCDC71L, PTGES3P1, TNFRSF21, RTL1, CRISPLD2, RPS29P2, EYA4, RAB3B, SNX18, ANTXR2, TPM4, FAM114A1, AC084290.2, PRKG1, CKAP4, CD44, GLRX,
STAMBPL1, AC108463.2, MMP23B, AHRR, CASP4, ICAM5, LIMA1, SCN9A, RP11-745H7.1, PRDX6, NEXN, RRN3P2, BTN3A3, TNFAIP6, AC006026.12, OSR2, GABRB1, PALM2AKAP2, SGCZ, EVA1B, TRBV12-4, NABP1, SMURF2, RP4-680D5.4, IKBIP,
SCARA3, SH3PXD2A, PODN, BNC2, IGFBP5, ITGA1, PPARG, HMGN1P34, CD4, PDLIM1, RGS10, S100A11, TICAM2, LGALS3, SLFN12, RP11-424M22.1, TAF13, TEAD3, STARD5, NID1, DNAH5, CDH13, RP11-354B3.1, TRPC6, RP4-654C18.1

Transcription factor: SNAI2 (snail family transcriptional repressor 2)
